actin cytoskeleton organization
Schizosaccharomyces pombe, Gene Ontology annotations

A process that is carried out at the cellular level which results in the assembly, arrangement of constituent parts, or disassembly of cytoskeletal structures comprising actin filaments and their associated proteins.

Identifier: GO:0030036
Synonyms: actin cytoskeleton organisation
Parent terms: is a cytoskeleton organization; is a actin filament-based process
Child terms with annotated genes: actin filament organization (48); cortical actin cytoskeleton organization (40); establishment or maintenance of actin cytoskeleton polarity (8); actomyosin structure organization (28); mating projection actin fusion focus assembly (10)
Aspect: biological process
Evidence codes: IBA biological aspect of ancestor; IEA electronic annotation; IGI genetic interaction; IMP mutant phenotype; ISO sequence orthology; ISS sequence or structural similarity

Genes annotated directly (13):
- mcp4 (protein Mcp4/Mug101): involved in, IMP (happens during meiotic cell cycle) PMID:17435009
- stg1 (SM22/transgelin-like actin-modulating protein Stg1): involved in, IGI with act1 PMID:16256112
- SPOM_SPBC1289.14 (adducin): involved in, ISS
- cam2 (myosin I light chain Cam2): involved in, IMP PMID:21693583
- acp1 (F-actin-capping protein alpha subunit): involved in, IGI with fim1 PMID:11694585; IBA
- ent1 (epsin): involved in, IMP PMID:15659877
- for3 (formin For3): involved in, IMP (has input PR:000037082; has input cdc8; occurs in cell tip) PMID:24954052; IEA
- acp2 (F-actin-capping protein beta subunit acp2): involved in, IEA; IBA
- end4 (clathrin adaptor End4): involved in, IMP PMID:15300681
- gea1 (guanyl-nucleotide exchange factor): involved in, ISO; IBA
- hob3 (BAR adaptor protein Hob3): involved in, IMP PMID:11274158
- rho3 (Rho family GTPase Rho3): involved in, IMP PMID:12415007; IEA
- slm1 (cytoskeletal signaling protein): involved in, IBA; IEA

Genes annotated directly: involved in, IBA (5):
rga1, ain1, cnt6, lsb4, cnt5

Genes annotated directly: involved in, IEA (7):
rid1, cdc12, myo1, fus1, myo51, arc1, myo52

Genes annotated directly: involved in, ISO (8):
spa2 lsb5 bbc1 gyp3 rdi1 mug14 rga7 lsb1

Further genes annotated to more specific terms (55):
- act1 (actin)
- adf1 (cofilin)
- aim21 (protein Aim21)
- aip1 (actin cortical patch component Aip1)
- arc2 (ARP2/3 actin-organizing complex subunit Arc34)
- arc3 (ARP2/3 actin-organizing complex subunit Arc21)
- arc4 (ARP2/3 actin-organizing complex subunit Arc4)
- arc5 (ARP2/3 actin-organizing complex subunit Arc5)
- arp2 (ARP2/3 actin-organizing complex actin-related protein subunit Arp2)
- arp3 (ARP2/3 actin-organizing complex actin-related protein subunit Arp3)
- bud6 (actin-interacting protein 3)
- bzz1 (diacylglycerol-binding protein Bzz1)
- cap1 (adenylyl cyclase-associated protein Cap1)
- cdc15 (F-BAR domain protein Cdc15)
- cdc3 (profilin)
- cdc4 (myosin II light chain cdc4)
- cdc42 (Rho family GTPase Cdc42)
- cdc8 (tropomyosin)
- crn1 (coronin Crn1)
- cyk3 (cytokinesis protein Cyk3)
- dip1 (endocytosis protein Dip1)
- efr3 (protein efr3)
- end3 (actin cortical patch component End3)
- fic1 (contractile ring-membrane anchor Fic1)
- fim1 (fimbrin)
- imp2 (F-BAR domain protein Imp2)
- kin1 (MARK/PAR-1 kinase Kin1)
- mid1 (anillin-related medial ring protein Mid1)
- myo2 (myosin II heavy chain myo2)
- myp2 (Myo3-like myosin II heavy chain myp2)
- naa25 (NatB N-acetyltransferase complex regulatory subunit Naa25)
- nak1 (PAK-like kinase Nak1)
- orb6 (serine/threonine protein kinase Orb6)
- pom1 (DYRK family cell polarity protein kinase Pom1)
- ppk29 (Ark1/Prk1 family protein kinase Ppk29)
- ppk30 (Ark1/Prk1 family protein kinase Ppk30)
- ppk38 (Ark1/Prk1 family protein kinase Ppk38)
- pxl1 (paxillin-like protein Pxl1)
- rax2 (cell polarity factor Rax2)
- rga8 (putatiRho-type GTPase-activating protein Rga8)
- rgf1 (RhoGEF family guanine nucleotide exchange factor Rgf1)
- rho1 (Rho family GTPase Rho1)
- rho2 (Rho family GTPase Rho2)
- rho4 (Rho family GTPase Rho4)
- rho5 (Rho family GTPase Rho5)
- rlc1 (myosin II regulatory light chain Rlc1)
- rng2 (IQ motif containing GTPase activating protein)
- rng8 (protein Rng8)
- rng9 (protein Rng9)
- shd1 (Sla1 family protein Shd1)
- shk1 (PAK-like kinase Shk1)
- tea4 (tip elongation aberrant protein Tea4)
- twf1 (twinfilin)
- vrp1 (verprolin)
- wsp1 (actin assembly factor)
